Organism: Homo sapiens
Source: miEAA, GO Annotations indirect mature

microRNAs (1):
hsa-miR-335-5p

microRNA set: phosphatidylglycerol transfer activity (GO:0140339)
